Compound: HTS01037
Species: Homo sapiens
Database: Probes & Drugs

Targets (12):
- FABP2 (fatty acid binding protein 2): biochemical pActivity 5.18
- NPSR1 (neuropeptide S receptor 1): biochemical pActivity 5.5
- RAD51 (RAD51 recombinase): biochemical pActivity 4.82
- FABP1 (fatty acid binding protein 1): inhibitor; biochemical pActivity 5.09
- DNAB: biochemical pActivity 4.27
- FBXO3 (F-box protein 3): biochemical pActivity 4.8
- KDM4E (lysine demethylase 4E): biochemical pActivity 4.4
- RORC (RAR related orphan receptor C): biochemical pActivity 4.45
- FABP5 (fatty acid binding protein 5): biochemical pActivity 5.47
- FABP4 (fatty acid binding protein 4): inhibitor; biochemical pActivity 6.17
- FABP3 (fatty acid binding protein 3): biochemical pActivity 5.04
- BLM (BLM RecQ like helicase): biochemical pActivity 4.8
